# NONHSAG028184

Organism: Homo sapiens
Source: miEAA, NPInter mature

microRNAs (5):
- hsa-miR-142-3p
- hsa-miR-331-3p
- hsa-miR-340-5p
- hsa-miR-410-3p
- hsa-miR-5590-3p
